BHLHA15
Mus musculus, Enrichr library JASPAR PWM Mouse 2025

Set type: genes with a predicted binding motif of a transcription factor near the promoter
Resource: https://jaspar.elixir.no/

Genes (2499):
Timm17a, P3h4, Saxo1, Jpt2, Tomm40l, Obp2b, Phldb2, Atp8a2, Phf11, Klhl34, Colec11, Sncaip, Slc13a2, Cobl, Arhgef16, Mab21l1, Wdr93, Pgap3, Ddn, Cdk1, Adam33, Ccl2, Dusp21, Igfals, Sap30bp,
Qtrt2, Aktip, Tff2, Hmx2, Cd180, VN1R4, Or56b2, Slco2b1, Kcna5, Sox5, Lmod1, Slc25a21, Bhmt, Gja4, Als2cl, REG1A, Cd300lb, Pebp1, Clec11a, Cnfn, Mindy2, Cnksr3, Sirpb1a, Gpr149, Ttr,
Nlrp6, Eogt, Cdh17, Pnkd, Card14, Cd164l2, Slc9a7, Mrpl1, Septin8, Golph3l, Or2ag2, Odaph, Neurod4, Taldo1, Gjb3, Klk1, Gzma, Adamtsl1, C8b, Cnrip1, Ydjc, Trim56, Krtap29-1, Cnksr2, Ksr1,
Atp1a2, SSX4B, Cxxc5, Fancf, Pnpla7, Dmwd, Mindy4, Sned1, Pnliprp1, DEFB121, Gimap5, Nccrp1, Nap1l5, ZNF251, Fyttd1, Kcna10, Neurl1a, Myct1, Tmem121, Rhou, Btla, Erlin2, Cdkl1, Olig1, Serpinb9,
Orm2, Prag1, Tle2, Itch, Anxa5, Ttll1, Hmgb3, Tlx1, Mapkapk3, Lrrc43, Aldh3b2, Fzd6, Rpusd4, C4a, Tbx19, Tmtc4, Ankrd22, Srd5a3, Tvp23a, Slc15a1, CCL21, Ankdd1a, Arhgef28, Rab33a, Fbxo21,
Smim7, Or2a14, Grhl3, Fshb, Zfp575, Trim47, Cdk20, Rbm24, Wfikkn2, Crat, Or51q1, Ehhadh, Smtnl1, Tmf1, Sec16b, Tada2b, Adamts1, Mrap2, Cib4, OR7A17, Mlph, Cmya5, Gpr68, Hid1, ZNF483,
Ankrd61, Arhgef37, Impdh2, Srms, RBAK-RBAKDN, Rab23, Musk, Pcdhb5, Armc3, Ccdc192, ZNF845, Def6, Nxph3, Hivep3, Cracr2b, Tceal6, Il1rl1, TCP10L, St8sia2, Brinp2, Ccdc91, Adra2a, Sct, Hc, Spaca3,
Il2rg, Ctsb, Syce1, KRTAP10-11, Thap7, Bglap, S100a9, Slc5a11, Foxp3, Kiz, Or10a3, Il36rn, Egfl6, Samd7, Pof1b, Uri1, CYP2J2, Lypd8, Rccd1, Txn2, Pdha2, Alg8, Fam186a, Ninl, Cacul1,
Nalcn, Atp6v1e2, Psd2, Lrrc17, Tmem200c, Ccdc170, Chrna1, Phgdh, Stac3, Cox10, CYP2A7, Slc25a29, Erp44, OR2A1, Il9, Nadsyn1, Fmn2, Ano3, Prlh, Mrm3, RAET1G, Ifnl2, Camk2g, CCL4L2, F8,
Mylip, Tcf7l2, Plekha1, Aldh1l2, Tinf2, Fblim1, Stk31, Lenep, Mst1r, Kcnk16, Optn, SPINK9, Rbms2, Vps33b, Cct6b, Fbxw20, Gdap1l1, Dock6, Plin1, Bbs4, Aoc1, Ramac, Pthlh, Prpf3, Shank2,
Il4ra, Rnf222, Grb7, Il5, Kcnk15, Tmem39b, Oxsm, Crygn, Krt33a, Mical2, Hoxc13, Prss37, Asb9, Lamc2, Uroc1, Skil, Gcnt7, Mro, Rrad, Unc13c, Meis3, Efna2, Mical1, Galnt18, Nipal2,
Smlr1, Ndufb11, OR5H15, Or56a4, Daglb, Pspn, Timp4, Pgls, Colec10, LOC102724652, Fbp1, Fscb, Arhgef15, AQP12B, Impg2, P2rx6, Cpne2, Dmtf1, Dsc3, Nobox, Pik3r1, SLC22A9, Shfl, Preb, Tenm1,
Pipox, Dspp, Klhdc1, Zfp212, Cmklr1, OR8K5, Smap2, Tpsg1, Senp2, Trub2, Evi5, Slc11a2, Fbxo40, Ndel1, ARMCX5-GPRASP2, Mprip, Btbd17, Dpp10, Galk1, Myl12b, B3galt2, Ttc21a, Garin3, Or6c76, Tpgs1,
Inpp5j, ALPP, Pgap6, Rgs2, Sync, Abracl, Gpc1, Crtac1, Naxd, Zar1, Ankrd66, Nlrp1a, Gzmb, Naaladl1, Slc16a7, Prkar1a, Exosc9, Adrb3, Agpat1, Gpr21, Rab26, Nkg7, Limk1, Ubl4b, Smarcb1,
Pitpnm1, Catsper4, Or1j4, Gdf11, CORO7-PAM16, Areg, Trappc10, Gzmm, Magi3, Fcer1a, ZNF233, Sbk1, Angptl2, Erh, Rpe65, Eme2, Pcmtd1, Bdkrb1, Snai2, Nat9, Borcs5, Tfap4, Heyl, Slc30a6, Wwp2,
CHRFAM7A, Nagk, Cinp, Otos, Serpine1, Sult4a1, Npy5r, Sema6b, Rhbdf1, Sipa1, Mdfi, Bud13, Grpel1, Adora2b, Clcn4, Or3a1, P2ry2, Kctd11, Lrrc3c, Slc15a4, Shisa5, Gak, Hrnr, Or4c12, CALML5,
Dnmt3l, Fam120b, Klhdc7b, Pdlim3, OR7G1, Rbmxl1, Tubb4a, Fstl4, Taar9, Il1r2, Fam167a, Dtd1, Scn3b, Ldoc1, Zcchc12, Hectd4, Trpm1, Acot1, Unc80, Got2, R3hdml, Drc4, DEFB132, Ifit1bl2, Glis2,
Xpnpep2, Cenpt, Cep131, PWWP4, Shprh, Acox3, Chrm4, Mep1b, Ngb, Prr15, Hs1bp3, Tnip2, Krt35, Rnd2, Aff2, Defa6, Atg4a, Cdc16, Ppil6, Fam110a, Usp46, Deptor, ARPIN-AP3S2, Oprm1, Pex11a,
Ccdc142, Cxxc1, Fuom, Siglec15, Lyzl4, Klrk1, Elovl1, Yrdc, Fam13a, Zbtb38, Osbpl8, H2bc1, Sh2d3c, Ldb3, Pkhd1l1, Spata31h1, Osbpl7, Klhl41, Rnaseh2b, Eva1a, Gbgt1, Rnaseh2a, Eno1, Stat5b, Prc1,
Tmt1a, Pigs, Vat1, Nxpe2, Scand1, Ly96, Hapln2, Proc, Awat2, Numbl, Hmgcs2, Fastkd1, SLFN12L, OR7G2, Or2h1, Smad5, Alg12, Ppfia4, Cfap46, Or5b12, Hopx, Lars1, Or6c68, LOC112694756, Hmmr,
Inha, Rnf166, Lhx4, Inka1, Eral1, Plpp6, Fam3d, Armh2, Rab34, Ngef, Nanos1, Haus5, Cbln3, Nfyc, Sptbn5, Plcb3, Prss36, Zkscan4, Macrod1, Ubtfl1, Wif1, Get3, Haus7, Gbp6, Pacrgl,
Lax1, Iffo2, Adad2, Or10ad1, Spock2, Sprtn, Ccn6, Cks1b, Tmem80, Slc44a5, Aifm2, 6430548M08Rik, Dpt, Spata3, H2bc13, Med18, Bpgm, Pdzd2, Cfap20dc, CLEC4C, Fgf22, Lmna, Ubxn10, Fos, Mrgprx1,
SERPINB1, Cdpf1, Ldhd, Dnah9, Ncf2, Ctu2, Gfy, Prss48, Pnma3, Scube1, Chd1l, Pygm, Cnbd2, Pithd1, Nars1, FCGR2C, Mustn1, Arfgap3, UTP14C, Pik3r6, Tm4sf5, S100a2, Krtap4-1, Slc2a10, Edil3,
OR2AP1, Terb1, Vwa2, Evc, TSSK1B, Ptcra, Nphs2, Vwc2l, Tcf20, Ssx2ip, Triml1, Ahcy, Clrn1, Enpp3, Nppc, Stat3, Nt5c2, Cldn2, Nr4a3, Ovch2, Aknad1, Arhgef10l, Actg2, SULT1C4, Lmln,
Lmnb2, Stk24, Dhdds, Myoc, Kpna2, Dido1, Bpifb3, Or4e1, Nfxl1, ZNF724, Kctd17, Tex22, Golga7b, Os9, Hsf2, CYP4F12, Parva, Telo2, Tsga10ip, Ier5l, H1f6, Trim39, Ahdc1, Apod, Galntl6,
Nwd1, Gab2, Inhca, Tbp, Smarca2, Galnt6, Dagla, Or2t6, Pde11a, Zbtb12, Mrgpre, Plscr1, Pkd1l3, Vmp1, Slc5a6, Gpcpd1, Ghdc, Gnpnat1, Gsta5, Uba2, Bcas3, Rnf103, Tbl3, CDY2A, Eps8l2,
Letmd1, Habp2, OR10H2, Adck1, Ccdc69, Hfe, Soat1, Insr, Mmp16, Nipal4, Ccdc107, Pelo, Ccin, TAS2R14, Slc37a2, Ubash3b, Trpt1, Steap4, Fam3b, Gata4, CYP4F2, Sh2d6, Ephx3, Sh3gl3, Slitrk6,
Idh3a, Gramd1b, Adrm1, Gatm, Podnl1, Tmem175, Optc, Myadml2, Unc93a, C2cd4d, Tlr9, Dleu7, Uqcc3, Cd1d1, Alyref, Rab37, Gbp5, Cpt1c, Ces1g, KHDC1L, Nfam1, Snca, Ascc2, Caly, Ell3,
Slc5a12, Dzip1, Lcn12, Rnf5, Snip1, Dbndd2, Ndufaf8, Zc3hav1l, Obsl1, Krtap24-1, Fermt1, SERPINB3, Shtn1, Jph1, ZNF469, Senp5, Prickle1, Slc7a8, Itga2b, Inpp5a, Edf1, Cox5b, Ccrl2, Ppp2r2c, Zcchc24,
Polr2f, Ankrd52, Fam163b, VN1R5, Rasd1, Kcnip3, Extl2, Eddm13, Mpeg1, Htr2c, Cd160, Rab18, Psat1, Zfp775, H2ac4, Nanos2, Scimp, Cmtm5, Chrm5, Ncoa1, Plp2, Sorbs2, Slc5a10, Or5al1, Irak1bp1,
Oser1, Fgfrl1, CFC1B, Npepl1, Cacna2d4, Ercc5, Trim50, Crtam, A1bg, Sctr, Armcx1, Prss8, Foxf2, Zc3h14, Tmem178b, OR4C45, Tmem200a, Uck1, Cby3, Arl8a, Itga10, Xkr4, Lrrc55, Atxn7l2, Fam229a,
Kif19a, Gpr12, ZNF648, Cdc5l, Tspan32, Rnf25, Tmem129, Zfp354b, Plin5, Akap3, Xpnpep1, Capn8, Nkx2-3, Gucy1a2, Krt8, Rnf133, Bhlha9, Grip2, Praf2, Nsg2, Amph, Tmem9, Pccb, Or4f17, Wwc2,
Slc22a15, Gnpda1, Igfbp1, Selenbp1, Top2a, Mon2, Cul1, Ctxn3, Krt34, CLDN34, Edaradd, Ucp2, Atp1a3, Pou5f2, Tldc2, Zfp217, Prkd2, Gsn, Fgf9, Rnf112, Tbpl2, Arhgap8, Entpd4, Akap5, Klhdc8a,
Carhsp1, Ddr2, Hdac7, Naglu, Mpp2, Tctn1, Erc2, Kdm4b, Pold2, Npsr1, Rpl35, Sv2a, Smg9, Tsbp1, Man2a1, Noto, Plpp7, Lep, Ppp1r17, Tmeff2, Chga, Pex11g, Prl, Npr2, Or1j1,
Bpifb6, Tctn3, Itm2c, Zswim9, Ppbp, Adamts2, Golt1a, Gabarap, Parp12, Ifne, Hgh1, Psmb11, Alg10, Il31ra, Rasef, Hdac4, Prelid1, Mal2, Pkd2l2, Krt79, Ripor3, Eno3, Slc2a7, Pcdhac1, Naa60,
Nup50, Gyg1, Stard13, Klk15, Nipal1, Tjp3, Pth1r, Mapre2, Galp, Chrnb4, Dll3, Supt5, Dctd, Chdh, Gtsf1l, CIST1, Plppr3, Nle1, Arl6ip4, Pou3f1, Agtr1a, Bag3, Gnl3l, Tigd3, Mycn,
Hus1b, Mmp2, Rps9, Rasgrf2, Dnase1, Neurl2, Tubgcp5, Acsf3, Sgpl1, Sco2, Rabac1, Polr3k, Gprin1, Myb, Nrk, Sytl1, Krtap5-2, Abcc10, Sertad1, Lgals12, Smarca1, Sars1, Tepsin, Dcaf5, OR1I1,
Hace1, Lgi1, Echdc3, Rhbg, Nudt11, Trmt5, Slc25a15, Rpusd3, Tafa4, Dsn1, Myh9, Dmap1, Tppp, Calhm1, Dnhd1, Pdcd4, Iho1, Cyp19a1, Dnaaf3, Scel, Fgf23, Zp4-ps, Ctrl, Smim44, Otof,
Acp7, Suds3, Gins4, Lnpep, Ctrb1, Hapln4, Tbx1, OR5T2, Egfl7, Atp4a, MUC3B, Il11ra1, Obscn, Smim5, Dnmt3b, Itgb1bp2, RBMY1D, Slc44a4, Slc37a1, Slc39a5, Cct5, Klf15, Rps6ka5, Ptprcap, Hagh,
Camk2n2, Tbcc, Elmod2, Glyctk, Lrrc38, SERPINA3, Meak7, Pzp2, OR4A16, Rnase13, Sdr42e1, GYPE, Daw1, Trim5, Ush1g, Or5an1, Neil1, Tnnt1, Pou6f2, Nudt18, Ubr4, Tmem275, Cngb1, Ucp3, Aadat,
Gpr162, Copz1, Tm6sf1, Pidd1, Uxs1, Haao, Trpv6, Pbxip1, Mrpl14, Snap29, Cib1, Sos1, Srp54a, Parp8, Miga2, Ccdc89, Chkb, Abcb6, Th, Ift70b, Pex10, Fgd3, Fam13c, Cd209a, Sema3a,
Cdk2ap1, Cyth4, Fzd4, Efhc2, Tulp1, Aatk, Hoxb2, Sgtb, Gnl2, Kcnmb3, Cdc34, Scd1, Dchs2, Nppa, Kiss1, Dis3l2, Brf2, Tinagl1, Retnlb, Rhoc, Cldn20, Mx1, Cib3, Clec2d, Klhl1,
S100a8, Slc24a4, Lmntd1, Loxl1, Esco1, Mrpl16, Cd44, Rhbdl1, Eya2, Gng3, Abhd16b, Aff3, Dmrtb1, Arhgef39, Sec61g, Slc29a4, Nr5a2, Vps13c, Cdh23, Ptpmt1, CLCA4, Calml3, Mex3a, Smim40, Ctnna2,
Pcsk4, Flrt3, Vrk2, Kank2, Or8b12, Gng13, Calcb, Or8k3, Slc25a2, Nckap5, Ssc5d, Fcmr, Katnb1, Prrt4, B3gnt4, Ajm1, Slc25a47, Krt5, Eif4ebp3, Mrpl58, Palb2, Slc36a3, Kmt5a, Amh, Epx,
Fgfr3, Trpc4, Nrcam, Fam111a, Nanp, Abo, Spsb4, Csf2rb, Krtap16-1, Gjc2, Kctd3, Lrrc14b, Clic3, Asah1, Slc6a17, Kcnma1, Ankrd40cl, Emp1, Med17, Gal3st3, Lif, Ankrd33, Tmem88, Pes1, Map3k13,
Ufl1, Muc20, DYNLT1, Vdr, Pkia, Ehbp1, Atg16l2, Helz2, Aarsd1, Ovgp1, Alkbh5, Kcnab3, Bhlha15, Arpc1b, Atmin, Tmprss4, Pamr1, Msantd5, Myh6, Ccer2, Brcc3, Tent5b, Kcnc2, Tmem216, Tut1,
Misp3, Kbtbd11, Scara3, Ppp1r3f, ZNF429, Nudt19, Krt36, Tnni3, Map6d1, H4C15, Gns, Slc49a3, Col1a2, Cebpd, Naprt, Wfs1, Tapbpl, Rbm7, Mrps26, Gphr, Fgfbp3, Dok6, Slc6a9, Ifna7, Csnk2a2,
Sppl2a, Gpr20, Stmn4, Lmtk3, LOC107987479, Sptssb, Mc3r, Cers2, Ptgs2, H2aj, Mogat2, CES2, Fpr2, Adamdec1, Cd209b, Aamdc, Pold1, Mea1, Parp10, Accsl, Cimip2a, S100g, Il13, Zbed3, Idi1,
DNAH7, Lactbl1, ZNF205, OR8S1, Tbc1d30, Zfp341, Usp19, Nprl3, Khnyn, Gnat1, Rd3, Abhd3, Filip1l, Cacna1d, Otud3, Zfp830, Il17f, Nol6, Tpd52l2, Tmtc1, Mymk, Htr5a, Nkain1, Ear3, Shmt2,
Kcnk9, Ninj1, Tmem176b, Pam16, Nudcd2, Capn13, LILRB5, Cs, Usp25, Spink4, Upb1, Wiz, Pde9a, Angptl4, Mpv17, Cfap91, Tmem94, G0s2, Ube2j2, Tacr1, Tm6sf2, Rac2, Pnoc, C1qtnf5, Cyp4f18,
Mrpl17, Nanos3, Chrna4, Vsig10l, OR7E24, Hspbp1, Serpinb2, Tmem106c, Bcl2l12, Alpk3, Tfap2c, Camta2, Ttc1, Arpc5l, Kcnq1, Kcnq4, Sox10, Tgfb1, Slc60a1, Ccn5, Gnat3, Foxs1, Nostrin, Acad11, Pstpip1,
Foxa3, TGIF2LY, Pln, ZNF23, Mrpl40, Tle7, Ddr1, ZNF780A, Pnpla6, Rnf41, Or10q1, Prss23, Gcat, Hbs1l, Cpa1, Mks1, RSPH3, SLC60A2, Atp6v1b1, Pvalb, Krt32, Gna15, Fancc, TCL1B, Ddx39a,
Glb1, Dhrs9, Rab17, Hacd4, Zbtb25, Pepd, Adgrg1, Rapgef3, KRT6C, Evx2, Crym, Tex50, Tmem170, Havcr1, Spop, Insig2, Acadsb, Dlc1, Gng4, Trim60, Faxdc2, Cadps2, Adh7, Atraid, Kcnk2,
Tm4sf1, Tnfrsf13c, Treml1, Muc13, Vps51, Dennd1b, St8sia5, Ccl8, Myo18b, Slfn5, Tgm3, Pgrmc2, Alx1, Calhm2, Ca3, Insl5, Dynlrb2, Tfdp1, Acan, Cel, Mrap, Rec8, Casr, Zfp526, Bsx,
Porcn, Smyd1, Lzts2, Srrm3, Bspry, Jakmip2, Hbq1a, Vcpkmt, Tfpi, Rbbp6, Brwd1, Mmp9, Atp2c1, Tbc1d9b, Nol9, Ccdc187, Dytn, Slc19a1, Prrt1b, Robo4, Tnfsf8, Vps33a, Prss2, Gne, Plxnb3,
Cdh11, Trem1, Thumpd3, Tmem98, Otud6b, Hsd17b14, OR4C5, Mbnl2, Tmem205, Gcnt1, Sgpp2, Vsx1, Prkag3, Fgf16, Tnfsf10, KRTAP5-11, Or5b3, Rfesd, ISOC2, Nlrp4e, DEFB130B, Trp73, Hmga1, Hexim1, Erich4,
Sorl1, Mgp, Ak1, Slc10a4, SERPINA1, BTN3A1, H2ac1, Spg11, Tex52, Cd48, Sardh, Mybpc1, Galm, Idi2, Zp3, Bicc1, Zbtb1, Or4b1, Foxl1, Wdr20, SPIN2B, Strada, Ptk6, Tnik, TAS2R10,
Cdk15, Oas1b, Dhx58, OR4C6, Dennd6a, Spns1, Asb18, Fgf1, Spint4, Stk32a, Ocstamp, Tgm1, Il15, Heca, Nectin4, Dnajc22, Or4d2, Trim42, Hsd3b1, Pts, Rpia, Tmem119, Ptges3l, Iqsec2, Cxadr,
Ppcdc, OR52E6, Zbtb32, Dner, C1ra, Xpo4, Slc4a1, Snapc5, Gkn1, Crisp3, Slamf8, Pde4a, Ltb4r2, Tbc1d24, Lcp2, Gpx4, Adam21, Myom2, Arl6ip5, Mtnr1b, S1pr2, Prpsap1, SLC25A52, Sh3bgrl, Fgg,
Dab2ip, Mfap1a, Glt6d1, Gpr179, Ramp2, Ltbp3, Dmpk, Slc27a3, Rnf225, Clec12a, Pttg1ip, Or5d14, Lgals1, SLCO1A2, Abcc6, SLFN11, Chchd1, Tas1r1, Kcnh8, Zmynd10, Dtna, Lhx2, Kcnj2, Hephl1, Cibar2,
Ccl28, Uchl3, Radx, Bpifa1, Cfap73, Ccl7, Spef1, Vdac2, Pdzk1, Gmppb, Chrnd, TNFRSF10D, Hnf1a, Chrm1, Gstt4, OR2T5, Dclre1a, Tmem89, Septin6, Tmppe, Atp2b4, Tmem18, Pdcl3, Trhr, Zfp319,
Idh2, Spag11a, Polr1f, Bend5, Ip6k3, Amt, Cnot3, Zc3h12d, Chac1, Arhgap44, Nutf2, Tubb6, Slc38a6, Itgae, Ccl27a, Tex51, Spaca4, Gsdme, Cdc25b, Prop1, ZNF582, Col6a2, Gpr17, Synpr, Oxtr,
Tnfaip3, Ripply1, Adora1, Eif4a3, Ankrd37, Lpin1, Bclaf3, Unc13d, Tmprss9, Dnajc5, Rab7b, Bcr, Gstm1, Pcyox1, Artn, Wdfy4, Dcbld1, Dph1, Whrn, Add2, Meox1, Tmem135, Cfap144, Ifi211, Nek9,
Slf2, Ebf2, Mrpl30, Htr3b, Fam151a, Wdr76, DHRS4L2, Pabir2, Ppp3r2, Actl6a, Mrps34, Aadacl4, Rspo2, Cfap107, Pex5l, Peds1, Ywhaz, Angpt4, C1s1, Ssh3, Syt17, Gfra4, Tbce, Kcnk13, Slc9a8,
Fndc8, OR14C36, Slc35e4, Tgm5, Teddm1a, Epb42, Lypla2, Bpnt1, Rcl1, Serpina6, Smim26, Lmntd2, Mgst3, Actr10, Armc7, Eva1c, Abhd18, Syt15, St6galnac2, Cd55, Bcl11b, Rusf1, A4galt, Styx, Khk,
Pdlim2, Prodh2, Nid2, Gramd1a, Yme1l1, Fbl, KRTAP4-3, TRIM6-TRIM34, Mipep, Sat2, Birc5, Myorg, Cd300c, Eml6, Pqbp1, Zfp661, Mageb6-ps, Zc2hc1b, Pgam2, Fbxw10, Cd300lf, Ube2d1, Slco2a1, Slc6a20b, Tsc22d4,
SGO2, Arhgap32, Ucn3, Anxa9, Pir, Sh2d7, Entpd2, Pnma8a, Dcst2, ZNF280B, Or11h7, Ism1, Recql5, Ahi1, Cdr2l, Fpgs, Tmod3, Spon2, Cidea, Pnma8b, Pycard, Rdh5, ZNF688, Fam3a, Ugt3a2,
Cd4, Kcng4, Cc2d1b, Astl, Slc29a1, Pabpc6, Caln1, Mitd1, Rasal3, Nelfcd, Tmed3, Ttc22, Nfasc, Tubgcp2, MIURF, Slc48a1, Mospd1, Tmem204, Gdf15, Bpifa2, Rffl, Zp2, Btn1a1, Mbd4, Gsdma,
Tgfb3, Cog1, Zbtb18, Dkk3, Ccdc17, Prune2, Actr1a, Amdhd2, Mymx, Fundc2, Tpm2, Pcdha4, Mall, Soat2, OR2AK2, Bbc3, Wdr27, Chia1, Hspb2, Scg5, Pde4b, Cwc22, Gpr52, Sry, Ednrb,
Acaa1a, Rsph6a, Itgb1, Atpsckmt, Crybb3, Eif3d, Hjv, Psmb1, Sec61b, Pdzrn3, ZNF345, Ndufv2, Lrrd1, Adamtsl2, Six6, Muc6, Prpf40b, Tcn2, Padi6, Mmp8, Tbc1d8, Mest, Fem1c, Casp9, Asic5,
Mturn, Sc5d, Cstpp1, FAM236B, Gucy1a1, Scn7a, Gbp4, Nme8, Riok3, Amer2, Dennd1c, Hsf4, ZNF34, Pla2g2f, Yipf1, Foxj3, Phldb3, Lsm2, Rnf185, Cela3a, Dvl3, C4bp, Endou, KRTAP4-12, H2al3,
Cpxm2, Agtr2, Slc22a2, Pck1, Zfp740, ACSM2B, Nps, Pitx3, Il31, Sult2a1, Slc26a6, Ripor1, Gys2, Vtn, Stk25, Serpinb6a, Prelid3b, Nkpd1, Slc25a22, Fam124b, Lzts1, Prcd, Dnpep, Wnt5a, ERVFRD-1,
Cav3, Bmf, Tex46, Lgals3, Igf1, MS4A6A, Ptger1, Dcun1d4, Adamts13, Ntn5, Bok, Sgsm3, Muc16, Natd1, ZNF623, Sec22c, Slc5a5, Stil, Or4c15, Septin14, Clcnka, Endov, Tnfrsf8, Cers1, Srek1ip1,
OR8G5, CYP4F8, Foxb2, Chuk, Prkcsh, Nectin1, Trmu, Dcun1d1, Pcnx4, Bpifa3, Gpam, Ddost, Camk4, Dpysl2, Rgmb, Erln, Epha10, Tmem45a, Cfb, Mycbp2, Siah2, Ctso, Vkorc1, Clec14a, Pappa2,
Tpk1, Magel2, Cgnl1, Gabrp, Jak3, Rhod, Adam32, Ctns, Meis1, Mylk, Gja8, Ubash3a, Akap10, Anks4b, Mfsd1, Naa30, Spryd4, Apobec4, Zfp879, Cxcr6, Csgalnact1, Gjb2, Dnaaf4, Aar2, Smco3,
Adam18, Klhl35, Nprl2, Svs3a, Mmp13, Zfp202, Marveld1, Ankrd2, Cdca8, Hmgcl, Wnt10a, Grpr, Osbp2, Arrb1, Tmem140, Ccr1, Nln, Lhfpl6, Fcrla, Nhlrc2, Cabp4, FAM9B, Ssr2, Dctn5, Mboat2,
Eddm3b, Agbl3, Grk6, Parvg, Or11h4, Dpep3, Tgm2, T, Mfsd8, Depp1, Kcne3, Kirrel2, F7, Cd27, Krtap3-3, Hspb7, Scrib, U2af1, Trim55, Gdnf, Sycp3, Cubn, Sptbn2, TAAR8, Marco,
Dok5, Gsdmc, Lcn9, Usb1, Ptpra, Lin28a, Dpcd, Acacb, Metrn, Rhbdf2, Eva1b, Srgn, Capza3, Ikzf2, Egln3, Hcar1, Slc23a3, Rec114, Potefam1, Slc30a7, Nudt16, Anxa2, Or10a2, Dppa2, Mcrip1,
Ift122, Rhoh, Ntrk3, Srpk3, Pcsk2, Dhrs7, Slc6a13, Ppm1a, Hamp, Reep5, Fosl1, Xtbd1, Gstp1, Aprt, Cd82, Nnt, Rag1, Cacna1e, Epsti1, Cxcl3, Itih6, Lhfpl3, Afdn, LY6S, Cybb,
Aspdh, Mrto4, Smim29, Wfikkn1, Vegfd, Cnn3, Omp, Trim63, Cldn9, Adamts4, Madcam1, Rufy1, Acot4, Hrk, Pcsk5, Plat, Spib, Mmp28, Cntn1, Pllp, Sack1g, Hoxc8, Tas1r3, Hrc, OR5P2,
Six5, Kank4, Apba1, Rnf151, Ddx18, Sec24d, Ripk2, Stk16, Cenpe, Csta1, Ino80b, Hgd, Aldh3a1, Prph2, Slc16a12, Syce1l, Zbp1, Pxdn, Ptprh, Rplp1, Asdurf, Prr14, Lcn10, Lfng, Ky,
Metap2, Rnf7, Clic5, Il17rb, Hes3, CYP3A5, Adamts18, Apol7a, Ttc38, Aup1, Mdga1, Rps6kb1, Ripk3, Ikzf5, Irgm1, Elof1, Pycr1, Vps16, Cd99l2, Rnf186, Stap2, Dusp28, KIAA2012, Amn, Arhgap39,
Elmod1, Tbca, Tbl2, Slco1c1, Mmel1, PPP1R2B, Raet1e, Gorasp1, Cd200r1, Spo11, Wdr54, SFTPA2, Cracr2a, Kremen2, Dclre1c, Cldn4, Pomc, Grep1, Mmp25, Sgk3, Stxbp5l, Cuzd1, Trim7, Tbc1d5, B9d2,
Ranbp3l, Slc22a13, Rdh8, Or5ap2, Fstl3, HSFY1, Gpd1, Cyp11a1, Nlrc3, Degs1, Pkp3, Arid3b, Mamstr, Or6b3, Pabpc1l2b, Fermt3, Bcl7c, Mlxipl, Nphs1, Tspan9, Vwa5a, Cecr2, Oxct2a, Mctp2, Faim,
Cyria, Rtl8c, Enthd1, Ldaf1, Cyp17a1, Ccdc9b, Deaf1, SPDYE21, Erfe, Dpp3, Muc5ac, Slc1a2, Nkapl, KRTAP4-5, Atf3, Pagr1a, Tecta, Tcim, Dnah3, Tdrd6, Klrb1, Dsg2, Hdac11, Tbc1d21, Garin2,
Rplp2, Emc1, CPHXL, SULT1A4, Fam135b, Sectm1b, Tmem215, Synrg, Tacc3, Lrrc25, Napsa, Herc6, Gpsm3, Cd86, Usp43, Reg4, FKBP1C, Rpl15, Myh3, Ggt5, Ppp1r1b, Itga1, Lrrc8c, Homer2, Tpm3,
Sap18, Mtmr6, Fitm1, Lhfpl1, Hecw2, Stambp, Cbfa2t3, Tmem213, Rtp3, Lrrc52, Snx12, Duoxa1, Pde4c, Glyat, Itgb8, Spata46, Uhrf1, Efcab8, Gsg1, Slc39a2, Trp53rkb, Slc23a1, Tecpr2, Bsnd, Acy3,
Tgfbr2, Zmat1, C2cd4c, Nrm, Diras1, HLA-DRA, Pgap1, Gbp2, BUB1B-PAK6, Klhl25, Ankrd44, Slc38a1, Klhdc7a, Fam89b, Sod3, Ston2, Nfkb2, Gtpbp2, Niban3, Slc6a3, Dsg1a, Calca, Ccm2, Cfap61, Col1a1,
Abca8b, Picalm, Crnn, Mrpl41, Ptafr, Aanat, Mcemp1, Ugt1a7c, Hars1, Capn3, Nudt22, Tssk3, Lrif1, PRAMEF7, Dgka, Pcgf1, S100a14, Abcb9, Creb3l3, Akr1b10, Nfu1, Npm3, S1pr4, Ndufa2, Tspan10,
Sez6, Exosc4, Scfd2, Crhbp, Wdr4, Nppb, Smpd4, OPN1MW3, Leo1, Vsx2, Exoc3l, Cd2ap, Ccer1, Phf24, Mansc4, Tubb2a, Ttc9, Tbx4, Cmtm3, Ppp1r14c, Prkar2a, Card9, Krt80, Tbx22, Stat6,
Clpp, Klhdc8b, Tmt1b, OR4X2, B3gnt9, Rnf212, Pde1a, Aldh1a1, Ankrd53, Ceacam20, Samd11, Slc16a5, Pabpn1l, OR2AJ1, Nhlrc4, Sh2d4b, Tmie, Gcdh, Hdac9, Slc6a7, KRTAP13-3, Stk4, Nat8, Cort, Gpr135,
Myoz1, Magea10, Fbxo34, Cela2a, Rbm20, Dipk1b, Fasn, Arhgap45, Onecut2, C1qtnf1, Marchf4, Plbd1, Neto1, Glod4, Pacc1, Champ1, B3galt4, Stk36, Dnajc1, Lgalsl, Zfp260, Pgm2l1, Ppt1, Cbr1, Mmachc,
Pdzrn4, Slc25a10, FTL, Hs3st1, Polr1h, Ap3m1, Tmem182, Ang, Cavin1, Polr2k, Slc25a24, Trpv1, Vash2, Jmjd8, Thoc2, Synm, Rab1a, Tpmt, Aida, Selenok, Colgalt2, Rp1l1, Snx8, Paqr6, Veph1,
Mnx1, Mylk4, Sapcd1, Rcan3, Nkiras1, Rinl, Rdh16, ZNF395, Evi2a, Gpr119, Lrrtm3, Zfp580, Iqcb1, Serpina9, Stbd1, Pdzk1ip1, Ubap1l, Hemgn, Prim1, Chrna5, Poll, Erich5, Ankle1, OR56B4, Gdpgp1,
Spdef, Acsbg2, Sla2, Or5d18, Map3k12, Cntrob, Pabpc4, Nts, Krtap1-4, Mcub, Smim13, Ninj2, Orc4, Tesc, Or10g3, CTAG1B, Pm20d1, Clic4, Sppl2c, Metrnl, Klrc1, Clcn1, Adgrg6, Klhl30, Ffar2,
Ubqlnl, CEACAM21, Fut1, Tonsl, Nfe2l3, Slc38a8, Pla2g4e, Hnrnpl, Rgs18, C1qc, Spink7, Mocos, Mrgbp, Bub1b, Nlrp2, Npc1l1, Ak3, Dph7, Tnfrsf1a, Pdia2, Slc9a4, Mgst2, Trim61, Mog, Vsir,
Tmem255a, ZNF892, Nme2, Tecrl, Pgpep1l, Ptrh2, Tmem214, Srgap1, Or8a1, Ndc1, Glb1l, Mxi1, Adam20, Ngly1, Rin3, Krtap27-1, Mtfr1, Tfb1m, Cops3, Armc5, Eng, Rep15, Tnfrsf1b, Cirbp, Trappc5,
Kcnk6, Or52r1, Mthfd2l, Tnip1, Hoxb8, Tmbim4, Myl3, Il1rl2, Adap2, Kng1, Fbxl22, Ttpal, Vps72, Sv2c, Timm17b, Gpr15lg, Ovol3, Dnase1l3, Kcnmb1, Ift88, Tubg2, Serpinf2, Nkx2-6, Aebp1, Pi15,
Nlrp9b, Rps2, Cst8, Taf6l, Frmpd1, Apbb2, Hoxa6, Rarres2, Lgi3, Hnf1b, ATP5MGL, Cdhr5, Eif1ax, CES3, Ak8, Agtrap, Scart1, Dcaf12l2, Myom3, Tifab, Rrp15, Pla2g2d, Mri1, Mccc2, Ap1b1,
Trim26, Fam50b, Ifit3, Gabrr2, Tmem233, Sgca, Pigq, Fdft1, Bdkrb2, Lefty1, B4galnt2, Htr3a, Kcng2, Sir2l1, Pstk, Drg2, Slc35h1, Pcgf5, Thg1l, Fut7, Slc34a3, Gata1, Kncn, Kat6a
